Disease: autosomal recessive spinocerebellar ataxia 15
Species: Caenorhabditis elegans
Database: Alliance of Genome Resources disease annotations
Description: An autosomal recessive cerebellar ataxia that has material basis in homozygous mutation in the RUBCN gene on chromosome 3q29.
Identifier: DOID:0080057
Synonyms: Salih ataxia; SCAR15
Parent terms: is a autosomal recessive cerebellar ataxia
Evidence codes: IEA electronic annotation

Associated genes (1):
- Y56A3A.16 (Rubicon Homology domain-containing protein): implicated via orthology, IEA based on RUBCN (Hsa)
